Atp1b1
Mus musculus, miEAA, miRTarBase mature

microRNAs (2):
- mmu-miR-425-5p
- mmu-miR-9-5p
